Cryptophthalmos Syndrome
Homo sapiens, Harmonizome dataset DisGeNET Gene-Disease Associations

Link: https://www.disgenet.org/browser/0/1/0/C0265233
Set type: disease
Association: gene-disease associations curated from genetic association studies
Measurement: genetic association by data aggregation from genome-wide association and other genetic association studies

Genes (8):
FRAS1, FREM1, FREM2, FREM3, GRIP1, NT5E, RAB18, TBC1D20
